# fructose import across plasma membrane

Organism: Rattus norvegicus
Source: Gene Ontology annotations
Aspect: biological process
Evidence codes: IDA direct assay; IEA electronic annotation; ISO sequence orthology

The directed movement of fructose substance from outside of a cell, across the plasma membrane and into the cytosol.

Genes annotated directly (1):
- Slc2a5 (solute carrier family 2 member 5): involved in, IDA PMID:8333543; IDA PMID:9820812; IEA; ISO

Identifier: GO:1990539
Synonyms: fructose uptake
Parent terms: is a fructose transmembrane transport; is a hexose import across plasma membrane
